# ZNF431 (zinc finger protein 431)

Organism: Homo sapiens
Source: ChEA3 tissue library, skin
Content: genes co-expressed with the factor in samples of this tissue

Co-expressed genes (300):
LRIG2, RPS6KA5, FAM221A, ATAD2B, HYCC2, ZFP14, RABGAP1L, GLB1L3, SLC35A3, ODF2L, TAF1, FRK, PCF11, SFT2D2, RPAP2, WDPCP, KPNA5, ZBTB43, SHPRH, NOPCHAP1, ZBTB25, ATP9B, KMT2E, SPATA6L, INTU,
SLC35E3, SLC60A2, ZDHHC21, TPH2, PCDHA4, RNF125, FSIP2, MIPOL1, GABPB2, PLEKHA1, CNTNAP3B, ATP10B, RP11-504P24.3, CFAP69, EYS, CYSLTR1, TMEM106B, SULT1B1, ZNF506, SCAI, TOGARAM2, ASB3, MCF2L2, CCDC122, ASTN2,
L2HGDH, ORC4, ADAM32, FAM135A, KCNV1, L3MBTL4, SLC71A3P, ARID1B, FAM153B, SLC15A1, MTHFD2L, ADAMTSL3, DMAC2L, ZNF548, ATF7IP2, TMEM212, TCAF2, ZNF224, CFAP54, FBXW7, ZNF273, CLN5, ZNG1F, SPTLC3, FAM228B,
NEDD4, ZNF37BP, TPTEP1, BRWD3, BAZ2B, ATF7IP, KLF8, CCDC144A, MBTD1, NEBL, SIAH1, ZNF26, ZNF677, CFLAR, SLFN12L, OPHN1, EXOSC6, GAN, DDHD1, PUS7L, SH3BP2, YTHDC2, KLRD1, UBN2, FAM241A,
XRCC2, SCD5, HOOK3, ZNF891, ZNF37A, LINC02898, YTHDC1, UVSSA, HTN1, TMEM45A, RCOR3, NXNL2, CA13, CNOT2, SRD5A1, MYLK3, HLA-DQA1, PSMG4, CARD8, C4orf36, TRAPPC3L, PCMTD1, TBC1D8B, SSTR2, ABHD18,
LINC02210, CEP43, SRRM1, ZNF280D, CA5A, TFDP2, AFF1, KYNU, ZNF681, CLPX, HELB, HTRA4, MYB, FGF13, FTO, TMEM182, ZC3H6, AGO3, ZSCAN30, ABO, USP32P1, ANKRD36BP2, ZDHHC15, CNKSR3, HACE1,
ZNF519, KIF21A, ARHGAP15, ZNF101, BCL11B, AC025335.1, TPRG1, RORA, CLCN3, ZNF471, KIR3DX1, MPZL3, RNPC3, SNIP1, PGM5P2, YAF2, TMC2, MGAT4C, MAP3K1, ARAP2, ZNF383, OCLN, SLC25A30, TMEM65, SMIM14,
REST, RP11-455G16.1, MARCHF1, LDHAL6CP, KIAA1328, MANSC1, EFHC1, N4BP2L2, USP6NL, PPM1B, AFTPH, TANC1, RAB3IP, GLCCI1, STARD8, KDM2B, P2RY1, ABCC9, IQANK1, ASB4, CD1A, SLC16A10, CLIP4, RP11-307A17.2, VPS13B,
ATP6V0A2, SAG, MAPKAPK5, ZC3H8, MAB21L3, CCDC169, SLC22A5, ZC3H11A, TAPT1, TBC1D32, CYP46A1, ZNF844, CTDSPL2, SZT2, ADH4, POU5F2, SLC22A3, CH507-9B2.9, CFAP92, CD1E, ZNF793, AADACL2, CRLF3, LYRM7, UGT8,
GRAMD4P3, RP11-749H20.3, POTEC, ELMOD1, ZC2HC1A, RP11-493E3.1, EPB41L4A, CACNB4, CHRNA7, SCART1, KHDC4, FAM153A, PANK1, BCL11A, LRRC57, CSMD3, ZNF829, REXO1L1P, MDM4, CENPC, SLC25A16, AP002962.1, MAP4K5, TNFRSF13C, HOMER2,
ARID4B, ALG13, N4BP2L1, TRPM7, RP5-1000K24.2, ARHGAP12, TMEM168, ENDOU, OR11A1, PARP15, PPP1R2, RORB, CCDC30, ANKRD46, GRAMD1C, HIPK1, GPR137C, TFAP2C, REL, HAL, ZBTB18, ETFBKMT, CLK4, PGAP1, MKRN1,
MAF, PNISR, PIAS2, USP8, NHLRC2, GLIPR1L2, ZNF292, ARFGEF1, EIF4E, MPV17L, MBD5, SPINK9, CDC42SE2, ZBTB8B, CPEB3, DLG2, ARGLU1, BCO2, ZNF772, UNC13C, BLOC1S6, RIMS2, NIPAL1, P2RY14, ZNF774
